Transcription factor: ZNF658 (zinc finger protein 658)
Species: Homo sapiens
Database: ChEA3 tissue library, breast
Content: genes co-expressed with the factor in samples of this tissue

Co-expressed genes (300):
RTTN DIS3 SLC16A1 HSPA4L ATP10D TMEM154 TMX3 HDX IL1RAP PTPRZ1 UBR1 FRRS1 EOGT FAT1 UBA6 FAM135A FLRT3 RASSF9 RNF217 NIPAL1 LPAR3 EXOC6B HTR7 TP63 FAT2
SLC6A15 NDFIP2 NSG1 SLC30A6 ENTPD7 TMEM117 NIPAL4 MALT1 DSC3 CD109 MTAP GNAI1 NLRP3P1 CTSC CNTNAP3 CDHR1 BNC1 SERPINB5 ZNF658B ADTRP PLA2G4A LIG4 SLC39A10 ITGA6 KLF5
PRNP CYP39A1 TRAPPC11 MET FMNL2 COL17A1 EPM2A C1orf74 SLC6A11 PNLIPRP3 HYCC1 ITGB1 ZNF112 PRRG1 LUZP1 THSD1 RAET1G MCPH1 HMGCR P3H2 NRG1 CDH13 DSG3 TENM2 SCGB1D1
SERPINB8 EXT2 PERP TSLP BBS7 LPCAT2 SLC2A9 LIPG ADGRA3 CTSV COL4A6 DCBLD2 SLFN12 ATP1B3 TLL1 ARHGEF4 CLCA2 DCBLD1 HOXA1 TMEM237 FBXO30 CAMSAP2 LAMC2 TMED5 NETO2
PIGN CERS3 SAMD8 HAS3 SLC49A4 GPR87 FER CPA4 MICAL2 CHM SLC35F3 HPS5 SDK2 CNTN1 MOB3B FERMT1 TANGO6 ZNF717 ERCC6 KDSR PLEK2 VPS4B DSE CSRP2 GOPC
RPSAP41 PHLDB2 SLC9A6 TMC7 DZIP1 SLC35D1 FAABTP RP11-722G7.1 ELOVL4 ITGAV DSG4 ADAM23 LAMA3 PDZD8 ANXA8L1 EFCAB7 PKP2 CLCA4 CCNA1 GLS CHST3 LAMB3 CLIP4 MCC PARD6G
DSC1 CYP27C1 RASSF6 STARD4 B3GNT5 SERPINB13 AHNAK2 DIPK1A LIMA1 CWH43 MFAP3 SLC37A3 ZNF189 LRAT IFNE EXTL2 RAB38 ZSCAN23 TGFA TNFRSF10D OR5B17 IFNWP19 HEPHL1 MSMO1 MPZL2
DEPDC7 FLRT2 PNMA8A DENND5B RCBTB1 CDH3 RP11-758G22.2 L1TD1 RP11-536C10.21 PTPN13 GJB5 PKN2 WDR12 TIGAR SH2D5 KLHL7 JAG1 GAPDHP24 DUOX1 POGLUT2 SOX15 ATP2C1 PPP4R1 PITPNM3 MMP10
TRIM5 ARSJ GTF2IP9 KANK1 ZSCAN12 PPP2R3A GLRA1 ENTPD3 CTC-498M16.3 ALS2 IQGAP1 C22orf23 PHKBP2 VPS13A ADGRL2 RP11-46B11.2 RP4-590F24.1 RP3-419C19.2 POGLUT1 RNASE7 RP11-15D14.2 SLC30A1 RP11-511B23.4 RP11-123J14.1 SLC35A5
CH507-42P11.1 HERC4 AMOTL1 SETP7 PGAM3P RP11-529G21.3 CC2D2A ITGB6 GJB2 RNF145 MTMR9 TNFRSF10A PKD2 KANK4 KCTD1 RANBP6 BP-2171C21.6 PRSS12 HMGB1P46 IGFL3 MED17 BMS1P9 NXPE2P1 GPR180 FHOD3
AJUBA ZFYVE9 KRT6A DSC2 CT45A7 ARSI SEC22A STIM2 SMARCAD1 ZNF770 PLS3 FGF11 TCP11L1 CCT4P1 OSGEPL1 CNTN3 NCK1 FHIP1A RPL36P19 MESTP1 SLC31A2 RPL31P12 RECQL GALNT2 KATNAL1
TMEM252 DISC1 ZBED2 ATL2 TFCP2 RAB7B FST SLMAP ZNF518B PIK3C3 FOXD4L6 RPL36AP55 PPP1R14C SLC16A4 TLCD3A DYRK3 FKBP14 GLIPR1 SMU1 LGALS7 ADGRF4 PKP1 RPS15AP27 ATRN XPR1
